Gene set: PMC7438927-Table 2.XLSX-upregulated In AA-Upregulated In AA Log2FC 3 Adjusted P Value 0 01 TEAD1
Species: Homo sapiens
Database: Enrichr library Rummagene transcription factors
Study: PMC7438927
Set type: gene sets mined from supplementary tables of open-access papers
Resource: https://rummagene.com/

Genes (166):
ADAMTSL2, AFF2, ALOX15, ANO3, AQP2, ASPG, ATP1B4, BEX1, BEX2, BICDL1, BMP10, BPIFB4, BRINP3, CA12, CACNA1D, CACNA1G, CACNA2D2, CALB2, CCL19, CFAP276, CFH, CHGB, CHODL, CHRDL1, CHRNE,
CLDN18, CNTFR, COL9A1, COMP, CP, CPA4, CPZ, CRISPLD1, CRYGD, DGKI, DHRS9, DNER, ELAVL4, ELMOD1, ENTREP2, EVX1, FAM163B, FAM181B, FAM216B, FGFR2, FRMPD2, FRMPD2B, GABRA5, GABRB3, GHRH,
GJD2, GOLGA7B, GRIN2C, GSG1L, HAMP, HCN1, HP, HPR, HTR2A, ID1, ID4, IGFBPL1, IGSF9, IL5RA, ITLN1, ITLN2, KCNA5, KCNJ3, KCNK3, KCNN1, KCNT2, KIF1A, KRT19, KRT74, LBP,
LGR6, LMAN1L, LRP2, MATN4, MCHR1, MCOLN3, MEIOSIN, MSLN, MUC16, MYBPHL, MYL4, MYL7, MYOZ1, NHERF4, NIPAL4, NKAIN3, NMNAT2, NPPA, NR1H4, NR2F1, NRG1, NSUN7, NTM, NTS, OIT3,
OR10P1, OTC, OTOGL, PCDH10, PCSK1N, PCYT1B, PDE8B, PKHD1L1, PLA2G12B, PPP2R2B, PRG4, PRKG2, PRMT8, PRR32, PRSS16, PRSS35, PRUNE2, PTGS2, PTPRQ, RAB33A, RBM11, REC114, REN, RHBDL3, RIPK4,
ROR2, SACK1G, SAMD11, SBK2, SFRP5, SH3GL3, SHD, SLC39A8, SLC5A12, SLC7A11, SLC7A4, SLITRK3, SLN, SLPI, SMOC1, SNX22, SOST, SOSTDC1, SPINK2, SPRR2A, SPRR2B, SPRR2D, SPRR2E, SPRR2F, SPRR2G,
SYNPR, SYT16, SYT4, TIMD4, TMEM132E, TMEM229A, TRHDE, TSPAN8, UPK1B, UPK3B, USH1G, VWDE, WDR49, WHRN, ZNF385B, ZNF804B
